Organism: Mus musculus
Source: Enrichr library MGI Mammalian Phenotype 2017
Set type: genes associated with a phenotype

Genes (30):
- Pbrm1 (polybromo 1)
- Ncoa6 (nuclear receptor coactivator 6)
- Zfp36l1 (zinc finger protein 36, C3H type-like 1)
- Il11ra1 (interleukin 11 receptor subunit alpha 1)
- Esx1 (extraembryonic, spermatogenesis, homeobox 1)
- Numb (NUMB endocytic adaptor protein)
- Stk11 (serine/threonine kinase 11)
- Birc6 (baculoviral IAP repeat-containing 6)
- Map2k1 (mitogen-activated protein kinase kinase 1)
- Arnt (aryl hydrocarbon receptor nuclear translocator)
- Prdm1 (PR domain containing 1, with ZNF domain)
- Ascl2 (achaete-scute family bHLH transcription factor 2)
- Raf1 (Raf1 proto-oncogene, serine/threonine kinase)
- Jup (junction plakoglobin)
- Comt (catechol-O-methyltransferase)
- Zfat (zinc finger and AT hook domain containing)
- Fgfr2 (fibroblast growth factor receptor 2)
- Nodal (nodal growth differentiation factor)
- Dlx3 (distal-less homeobox 3)
- Med1 (mediator complex subunit 1)
- Dusp9 (dual specificity phosphatase 9)
- Myh9 (myosin, heavy polypeptide 9, non-muscle)
- Erf (Ets2 repressor factor)
- Mpi (mannose phosphate isomerase)
- Fbxw8 (F-box and WD-40 domain protein 8)
- Chm (CHM Rab escort protein)
- Gjb5 (gap junction protein, beta 5)
- Braf (B-Raf proto-oncogene, serine/threonine kinase)
- Egln1 (egl-9 family hypoxia-inducible factor 1)
- G6pdx (glucose-6-phosphate dehydrogenase X-linked)

Set: MP:0004255 abnormal spongiotrophoblast layer morphology
